dorsal rectus
Danio rerio, Alliance of Genome Resources curated wild-type expression

Extraocular muscle that inserts at the scleral corneal junction on the dorsal side of the eye. The dorsal rectus is innervated by the oculomotor nerve.  The dorsal rectus and dorsal oblique muscles have overlapping insertions in the adult eye though they have distinct insertion sites in 5dpf fish.

Identifier: ZFA:0000345
Synonyms: dorsal recti; superior rectus
Parent terms: is a muscle; part of extraocular musculature
Aspect: zebrafish anatomy

Genes expressed here (6):
- myog (myogenin): (Hatching:Long-pec, RNA in situ) PMID:19409884
- myod1 (myogenic differentiation 1): (Pharyngula:Prim-15, RNA in situ) PMID:17007832; (Pharyngula:Prim-25, RNA in situ) PMID:19409884; 3 more
- myf5 (myogenic factor 5): (Pharyngula:Prim-25, RNA in situ) PMID:17007832; (Larval:Protruding-mouth, RNA in situ) PMID:19409884; 1 more
- six1b (SIX homeobox 1b): (Larval:Protruding-mouth, RNA in situ) PMID:19409884
- myhz2 (myosin, heavy polypeptide 2, fast muscle specific): (Larval:Day 4, RNA in situ) PMID:23165295
- tnni1b (troponin I type 1b (skeletal, slow)): (Larval:Protruding-mouth, RNA in situ) PMID:19602390; (Larval:Day 4, RNA in situ) PMID:19602390
